Organism: Homo sapiens
Source: Harmonizome dataset HuGE Navigator Gene-Phenotype Associations
Set type: phenotype
Association: gene-phenotype associations by automated GWAS curation
Measurement: genetic association by text-mining

Genes (13):
AGT, AGTR1, ATP2B1, CACNB2, CSK, CYP17A1, GNB3, GRK4, PLEKHA7, SH2B3, TBX3, TBX5, ULK3

Set: Prehypertension
